# negative regulation of cardiac muscle myoblast proliferation (GO:0110023)

Organism: Homo sapiens
Source: miEAA, GO Annotations mature

microRNAs (3):
- hsa-miR-10a-5p
- hsa-miR-134-5p
- hsa-miR-204-5p
